H3K36me3 mammary epithelial cell hg19
Homo sapiens, Enrichr library ENCODE Histone Modifications 2015

Set type: genes marked by a histone modification in a cell type, from ChIP-seq
Resource: http://genome.ucsc.edu/ENCODE/downloads.html

Genes (2000):
SEC22C, LYSMD1, MLLT10P1, MIR382, THG1L, PAPOLG, PHLDA2, KLHL9, GK5, ACADSB, MIR661, EPM2AIP1, BAZ1A, SNORD93, DORIP1, IL6ST, MIR1226, RIN1, PDF, MPHOSPH10, HGS, ITGB1BP2, TTC31, STX4, SEPHS2,
HPS6, BANF1, AGPAT4-IT1, MAPRE1, GGA3, SAXO6, TM6SF2, SLC4A3, MIR3687, RAB3GAP2, C21orf91-OT1, MDH2, SNORD87, SNORD88C, ANKMY2, SRRM5, RBMX, MIR3136, FNDC5, LYSMD3, SMG6, SOCS4, ZNF470, HOXA1, SNORA80A,
MIR941-2, SNAPC5, MIR3124, FAM110C, DRC10, ACBD5, DNAJC21, ACP1, LOC100506233, THEM4, PLPP1, MIR4784, MAEA, MROH6, CMC2, STON2, GALR3, GALNT4, SLC25A22, MIR27B, DHX9, ABCB6, UGDH, SLC25A43, SCARNA23,
SNORD58B, SARS2, BTBD6, CAPZA2, SPATA18, HDAC7, MRPL11, SNORA72, RRP7BP, TEX2, SDHAF2, MIR140, LOC100129518, SLC25A15, ZWILCH, NUDCD2, ATG9A, NIPAL3, THOP1, SNORD117, ADRM1, IL22RA1, TUBGCP3, COMMD6, LOC144438,
MON1B, RPS26, YTHDC2, SMC5, RPS12, TRPM7, TSPAN17, PCBP1-AS1, CYP27B1, GAK, UROD, MDH1, NFS1, LRRD1, CAPZA1, MANF, LZTS2, MTERF1, MIR570, SCRIB, PASK, LOC255512, TENT5A, PARP2, MIR31HG,
PRMT1, SNORD32A, LPXN, LOC100287042, TMEM167A, SNORD25, JMJD1C, PARVB, UBIAD1, SNORA4, TIMCC, COPS2, SNORD7, MRPL10, RPL31, GPS2, ADAMTS6, EML3, FANCD2, EP300, CPEB4, HUS1, PTPRK, CLDN15, STRIP2,
MIER1, PTGER4, POLE3, RPL18, IL4I1, NOP10, MED1, NEU3, BCL7C, CTC1, SNORD83A, NRCAM, SNORD33, ITPRIPL2, MIR4721, PPP3CA-DT, RAB30, MIR1972-2, BTBD7, COX20, MIR1910, PPT1, RPL35A, SYPL1, GP5,
MRPL41, ZNF699, MIR1185-1, SNORD44, RPL12, FRS2, HMGN2P46, RPL13, EMD, SLC25A36, RPL37, FAM50A, ATG9B, AIFM1, VPS26C, HPRT1, PLEKHA5, TRAF7, HACD1, RPL17, SNORA84, SNORA20, KRI1, FRS3, TIGD2,
TMEM214, AMOTL2, NSMF, FAM47E, OPA1, DNAAF2, PHOSPHO2, COPS8, MIR4517, IFFO2, ABCC10, RBAK-RBAKDN, ELMO3, OXLD1, MIR3152, VPS28, FYB1, NKIRAS1, HINFP, HSF2BP, ORAI2, MIR26B, MAP4, SNORA80E, ARPC2,
COQ8B, RPL36A-HNRNPH2, LOC400657, MIR3122, THOC6, TM2D3, COX8A, PARP1, DNHD1, GEN1, CDCA7L, MRPS11, ATP23, RPL27, LOC100505815, SH2D5, SLC25A37, ACOT13, FCHSD1, SLITRK6, LRRC14, MIR424, DSCR9, LOC100630918, HSPE1-MOB4,
CYB5D1, MRPL52, LAMTOR5, OSBPL10, SNORA57, SPATS2L, GTPBP6, CLOCK, AP3B1, ADGRE2, MIR590, SLC4A2, COPG2, CLSTN3, RPL36A, CERK, LOC148413, PTOV1, SNORD47, AIFM3, MIR210, CES2, PHC2, PPRC1, RPL18A,
SNORD95, MSANTD3-TMEFF1, JUN, CYP4V2, SAXO2, ANTXR2, CAPZA3, TOR1AIP1, LRRK1, SMUG1, ARHGEF2, COPS4, SPACA6, GAN, TUBGCP6, ORAI3, MIR4706, MIR3140, PBDC1, VAPB, LPIN2, DNAJB2, ADM, MST1R, MIR25,
KIF9, NPM3, CPTP, MIR23A, PMEL, MGRN1, PPP2R3C, MIR4305, S100A14, BRWD3, SNORD15B, QSER1, SNORA31, SAMD1, MIR3130-2, ZNF134, LGALS1, JDP2, SRPRA, NEK8, MIR4285, KLHL7, CNPPD1, TRAPPC14, PRRT2,
MZT2B, CCNF, LOC100130880, ATN1, MIR302B, FAF1, SNORA16A, MRM3, HINT2, ANGPTL6, MIR4309, SNORA17A, POP1, RIOX1, LOC155060, METTL6, SNORD26, OAZ3, SNORA23, HMGN4, CYB561D1, TATDN2, SNORD65, ABCB10, NUPR1,
CPEB2, SLC35B2, MED4, VRK2, LOC100288842, YIPF3, SNORD10, VRK1, FLACC1, TOR1A, SHLD2, NBPF15, AMIGO2, TCAIM, RPL23, DBNL, SNORA50A, PIAS3, LCOR, RNF40, MIR621, MRI1, MCEE, ZNF496, CUZD1,
ATP5MF-PTCD1, GPAA1, TBXA2R, MIR301B, IPMK, SMC4, HMCES, SACK1E, SCNN1A, RPL34, ADCK2, ITGB1BP1, SNORA55, ENY2, SUMO4, AFG3L2, SPG21, DESI1, DRG1, PRORP, ACLY, RBM23, RPL19, MIR4256, MIR144,
ATP5MC2, METTL8, CHKB, RPL22, PLEKHB2, RNU6ATAC, VMA22, RPS15AP10, SNORD76, RHBDL1, PLEK2, ADNP, IRGQ, ATG3, NLRC5, LOC100288911, TFAM, RPL10A, NUTF2, MIER2, MIR637, TSPYL3, HDAC3, RHOD, ACAD9,
SIRAL1, MIR4667, HMG20B, FLJ41484, SPHK2, FBXW5, MIR559, MIR663A, PPM1M, LRFN4, IER5, NUP62, SNORD61, POMK, ARL4D, METTL1, BTBD19, SCNN1G, MIR4260, COA4, INO80B-WBP1, TTC21A, CMC4, MIR671, RABGGTA,
ATF7, CNPY2, SACK1H, MIRLET7A3, SEMA3D, RALBP1, ZNF581, RFC2, ADISSP, VPS16, GYG1, TSPAN31, NQO1, TET3, SNORA38B, LOC100130197, SLC16A1, VCPKMT, NOXRED1, EML4, SLC25A17, ACE2, SNORA54, WRAP53, PWAR5,
MIR4747, RPL36AL, SMPX, CASP6, SEC61B, PUS3, NTPCR, MIRLET7I, GTF2H1, CTTNBP2NL, MAP3K12, RPS2, TSLIG1, TRIM65, SNORD1C, PPIE, SMC6, AP5B1, SNORD78, MAF1, ZNF552, SNORD31, ARHGEF4, TRIAP1, SNORA5C,
ARHGDIB, MIRLET7E, SH2B3, MAP9, SNORA17B, CTXN1, GANAB, EXOC3L4, MFAP3, OSTC, SCARNA1, PACS1, PHF3, YRDC, IRF9, EXOC3L1, PFAS, SNORD114-23, TMEM200A, MIR4762, PCGF1, LOC143666, MIR4288, MIR548AA1, MIR302A,
PHF23, VASN, OR1L6, SNORD114-24, HCFC1R1, SGTA, KLF3-AS1, FOXRED1, SPTBN1, DSTNP2, LOC391322, JPT1, SLC43A3, MIR4730, SPEF1, UCN2, NFKB1, RAB4B-EGLN2, EEF1D, ACAA2, GPX1, PGP, SLC50A1, SERPINB1, PRSS53,
MIR30C1, GABARAP, TUBB2A, DHX8, MIR2110, FKSG29, KBTBD6, YY1AP1, MIR4656, ACP4, SLC25A40, SUMO2, ESYT2, NUDCD1, METTL5, MIR4712, AP1B1, BTF3, MIR3192, IGF2BP2-AS1, TXNDC12, GUSBP5, PPIC, LOC100129480, ZRSR2,
BAZ2A, ADI1, POT1, RCN2, CDK5, TOMM6, AGBL2, ORMDL2, LOC100131094, MECR, PPP1R14B, ANGPTL3, DHPS, MIR941-1, MIR149, LOC100271836, LENG8, LOC256880, SNORD114-31, SNORD35B, MIR3121, SART1, AEBP2, GUCA1B, SUPT16H,
NGLY1, FDX2, GNS, LOC729506, ITPRIP, ITPKB, SAAL1, MPRIP, RPL41, SCARNA15, EXPH5, NEK4, NSA2, SNORA66, COPS7B, ST7-AS1, IPPK, LOC100130581, SNORD81, DCLRE1B, MFAP1, MTRNR2L8, ATG4D, MIR4688, YTHDC1,
NEK1, DNALI1, VRK3, PFDN5, MIR22, MIR4530, ARMCX1, SLC25A14, JUND, CHMP4A, DUS3L, SCARNA12, MIR4691, H4C9, SNORA21, LAMTOR2, HCG4, AGER, DYNLRB1, SNORA27, SPATA20, ZBTB3, IZUMO1, IPO4, ARMCX3,
RPL15, NUP37, RPL32, HIF1A-AS2, SCARNA13, PHPT1, IDH3A, AP2M1, MIR3609, UGCG, SIGMAR1, YJEFN3, FCHSD2, SYNGR2, MEA1, RSL1D1, PRRC2C, SNORD88B, HOTAIRM1, DDB1, MIR3165, PIEZO1, MIR23AHG, SPHK1, ACO1,
ALDOC, MED8, ATP6V0B, DDIT4, MEAF6, CLASRP, OXSM, ZFP36L2, MIR33B, LOC100130705, PABIR2, SNORD73A, FAM114A2, SNORA68, SNORA15, SLC16A4, SNORD114-22, TRAF3IP2-AS1, ISYNA1, TRMT112, SH2B2, LARP4, ABHD18, HK3, SIRAL2,
AP2A1, SLC25A5-AS1, FBRS, PIAS2, NEK2, NDUFA6, SNORA44, UPF3A, ANAPC4, TSPAN14, NUDT17, SIRT7, UFL1, POLDIP2, SNORD80, RPUSD1, MIEN1, RING1, LOC283624, ADCY3, MIR3143, ZNF300, MIR3936, LSM14A, SNORA81,
GGN, MIR3944, SNORA26, LOC401324, ANKRD30BL, SNORD114-30, SLC25A42, XDH, MIR487A, NCAPD2, MIR23B, PARP4, SUPT4H1, BCL10, ERLEC1, SNORD114-29, MIR99B, LOC729852, C1orf122, MRPL46, SNORA49, MIR3187, MIR3170, SNORA65, C10orf55,
NIPAL4, MAGOHB, MIR4676, RAB3GAP1, MIR1249, ATG5, SNORD138, SLC38A6, DDAH2, SNORD100, ZNF875, AVPI1, NUFIP1, FBXO22, TBX20, BNIP3L, WNK4, SLC23A3, ARHGEF1, NUDT18, FASTKD3, PSMC3IP, IER3IP1, SCNM1, MBTPS2,
PLP2, TTC23L, TAF9B, SNORD114-21, PDCD2L, S100A16, CNTRL, MIR24-1, NPPA-AS1, SMC2, QPCTL, PTPRZ1, CASP2, HHIPL2, ORMDL1, RTL8C, PLEKHA8, PRR22, ZNF385A, ZNF75A, HOMEZ, UFM1, FERMT3, NLRC3, LRRC4,
SNORA64, CASC3, FAF2, GPRC5D, HSPA5, NUB1, ETF1, ACAP3, PRRC2B, UBC, SNORD103A, MIR3184, RLIM, MRPL28, LYPLA1, NOP53, ASNSD1, ATRX, SLBP, SLC48A1, HGD, PLEKHA3, MIR4648, TNIP1, DMWD,
SNORA7A, DEPDC7, ITGBL1, PHRF1, SLC46A1, OVCA2, PYGO2, CS, SNORA50C, EEF1A1, MIR3653, LOC100506686, CA5BP1, MIR1207, MIR4271, CHEK1, SNORD28, FADD, UBL4A, LOC100506046, NFYC, MITD1, MRPS7, LRRC46, TST,
DHFR, THAP5, MED9, POMGNT1, NR1H2, ELAC1, CWC27, MED11, EMP1, THSD4, PPIA, TMEM185B, LOC100133311, EEF1B2, PHKG2, RAB5B, LOC100288432, SNX18, MIR2053, COPB2, CD2BP2, LYPLA2, MIR93, SNORD18B, PARP6,
CRIPAK, TFCP2L1, WDR13, RCCD1, NUDT12, HINT1, SND1-IT1, SNORA12, LCMT2, SLC16A8, SLC25A24, HYOU1, TIMM10, PRKCSH, C8orf33, NEK9, CDKN2A-AS1, SLTM, BUD31, ALG5, SNORA2A, SLC16A2, ADCY5, NAE1, ZNHIT1,
FUS, OVCH1, C10orf88, FRYL, TCF25, TMEM177, YIPF5, FAM120C, CAMK2D, RARS2, ESYT1, NOC2L, SIVA1, LOC284009, PSMD8, MIDEAS, SLED1, LOC100506469, MIR3157, CRAMP1, RPL14, FBLN1, ATG4A, NIFK, PSORS1C2,
SNORD52, GLA, EGR1, LDHA, SNORD36B, ACOX3, CCDC9B, SLC22A13, PAF1, CDC42EP1, NOP9, SNORD68, MIR4653, RPL38, RNF151, LOC728730, TWF2, PIP5KL1, MDM4, TCEAL4, COBLL1, MIR3120, C1orf52, PAX4, NAXE,
TPD52L2, VMA12, MIR1976, FOS, BICDL3P, LETMD1, LHFPL2, SOCS6, SLC12A6, MIR4781, FCER1G, INO80B, MIR302D, SNORD18C, LOC285954, DEPDC5, C19orf25, GATC, LOC399815, NEK5, MESD, TRNP1, RPL26, MIR125A, YOD1,
LOC730102, CDKN2D, SRCAP, MIR1909, SPATA2L, CNOT12, COPB1, MIR3074, MIR624, SNORA67, CCDC71L, TAGLN2, GFM1, TAGLN, MAPDA, LOC646471, MT1E, TTC21B, LDLR, NAT16, ZBED11, ATF5, MIR3654, B4GALT2, SNORA33,
MIR503HG, MATN1, LAS1L, SNORA70, SLC15A4, EAF1, ITPK1-AS1, ATG4B, NRBF2, OCIAD2, SCAF1, YIPF1, S100A4, H2AZ1, GZMM, LOC283663, DPM3, TIGD5, DSCAM, PPCS, SNORA62, NR1D1, CENPS-CORT, TEX22, MIR3182,
STPG4, ZFYVE21, KIAA1191, SCML1, ARHGEF26, ZFYVE27, CCDC85B, FASTKD2, BCKDK, SFXN2, MIR663B, DHCR7, DYNLT4, ZNF322, MIR941-3, SNORD114-6, MIR30C2, MRPS28, SNORD34, KLRA1P, APOBEC3D, SPTBN5, MDP1, COL10A1, MIR4258,
SNORD124, SNORD88A, MIR4742, TFIP11, NET1, RPLP0, MIR4677, FERRY3, SRRT, ZNF7, AP4B1, MIR3115, LOC100129726, AOC2, CTSV, CUL4A, LOC100130522, GET3, JARID2, COPS3, SCN1B, GGH, DPRXP4, SNORD116-8, FBXO5,
LYSMD4, CYRIB, SNORD59B, TFB2M, MIR4723, RPS9, LOC100506548, ANAPC5, PARL, ATP5MC3, TMSB10, SCAMP1, POFUT2, RPL24, PSKH1, CCN1, RPSAP52, CPEB3, MIR1204, ANGPTL4, MIR4763, ST7-AS2, UTP25, FOXD2-AS1, BRWD1,
EIF1AD, ATL2, ARAP1, MKI67, SNCG, PTPRF, AMMECR1L, FAM120B, PRPF4, SUMO3, TAF1C, RPL35, MBD3, SNORA28, SNORD86, IPO8, MTSS1, CCNP, FAM32A, EARS2, MIR3193, MIR1972-1, SNORD116-10, ACBD6, SNORD114-27,
RPL23AP32, SNORD42B, FBLL1, MIR4482, RAB33B, SFXN5, AP3S2, SUPT20H, MIR130A, TEFM, RSRC2, SPR, KCTD4, SLC25A10, SNORA24, LINC00273, FASTKD1, PPIF, MIR21, MIR451A, PPIH, GFER, CRYM, MAML1, CCDC85C,
RRP7A, RACK1, MRPL55, ZNF865, TCAF1, ZNF587, MIR3138, TEP1, POP5, BFAR, MIR4782, LOC100288637, OSGEP, RPL23A, LOC728758, GCHFR, MIR4485, RPS5, TRPT1, SMC3, SEC61G, ATP5PB, MIR24-2, LOC147804, MIR4672,
HSD11B2, OPN3, LOC100507156, MIR106B, SNORA78, GJB4, PDPK1, IMP4, LOC401588, PRMT3, SNORD77, SNORA59A, THAP9, RNASEH1, BET1, GABPB1-IT1, FAM111A, PPAN, SNORD58A, SNORA63, MGAT5, MIR134, SNORA60, ITPKC, MIR328,
ADD1, SNORA59B, HEMK2, MIR16-1, SNORD97, STEAP3, SNORA2C, PIBF1, MIR3178, HK2, ATP5F1C, HEXIM2, NIF3L1, MIR3126, ADSL, GNG12, CAV2, FUZ, TAF7, UNC119, MIR4761, EEF1AKMT1, PPID, CCBE1, TICAM2,
SNORA46, SLC4A7, MIR3130-1, LOC100128071, C11orf68, ANP32B, BAX, SNORA75, CAMKK2, ARRDC1-AS1, BAZ1B, SNAI3-AS1, UBFD1, SNORD1A, SLC25A5, FGF8, NEK3, DNAJB9, C7orf25, XBP1, MIR623, MIR4657, RPL36, PIGC, S100A6,
TNIP2, MIR4304, TMEM183BP, MIRLET7G, SUMO1, NR2C2, LINC00294, FBXL6, ACO2, EIF4A1, ABHD17C, PRMT7, ENDOG, PHLPP2, RPL10, NUDT19, PARK7, RANBP1, MIR3175, HNRNPUL2-BSCL2, LOC100499177, PRDX5, PPOX, MADD, CHKB-CPT1B,
MIR3173, MIR4769, MIR762, VMA21, KBTBD4, TAF6L, TMEM179B, XRCC6, RPL30, ACP2, NEK7, SNORD114-20, RBM8A, PARVA, HYCC2, NPHP3-ACAD11, GFM2, EHMT1, MIR4284, NUBPL, NFU1, TOB2P1, MIR320E, SNORD75, COPS7A,
DENND6A, LOC100130557, TMEM240, MIR302C, LOC100132273, ACADVL, ACAA1, POLR2H, TMEM223, FBXO6, TFE3, MIR941-4, HNRNPD, ZMAT2, IMPDH2, GPR183, ARPC3, PARPBP, YIPF2, UFC1, MIR3176, IQCC, ARMCX4, NAP1L5, ZNF226,
MDFI, RUSC1-AS1, VWA5A, NUDT16, DCAF17, ITPR3, MIR4685, TMEM184B, RABGGTB, SLC25A32, GNG10, CSKMT, HAL, NFX1, SNORD125, SNORA41, MCMBP, CLPTM1L, SARNP, SNORD139, DQX1, CFL1, ACAT2, TEX38, SPTBN2,
SLC25A46, MIR4531, MFAP2, ZNHIT2, LOC100128338, RAI14, CSF2, TICAM1, SNORD114-25, BOLA3-DT, SNORD101, MED24, WBP1, ANGPTL7, RABEP2, MIR32, FSD2, TMEM132A, CATSPER2P1, NFYB, ITPA, MIR4757, IQCH, SCPEP1, GYS1,
FAM111B, FST, SCARNA14, TUBGCP4, GFPT1, ACACA, HSD3B7, SLC25A44, ADCY9, LOC285033, MSL3B, MIR4458, MIR3620, ANAPC2, MIR100HG, MIR554, ATXN3, VCP, PPAT, LOC401164, SNORD35A, ATP5F1A, ZRANB1, MGC15885, ZRANB3,
HDAC6, SNORA9, VAT1, ROCK1P1, TONSL, THOC5, SNORD36C, TMED10P1, CYCSP52, DYRK1B, MIR320A, SNORA32, MYH16, MIR545, MIR628, CXorf38, MIR643, RPL39, DUOX1, MYDGF, BTF3L4, TMA7, RPP25L, SNORD4A, SLC25A11,
ACADS, MIF4GD, EMP2, RAD51AP1, AIFM2, TIMMDC1, NDUFS3, PTPRCAP, CCAR1, OCIAD1, DEPDC1, LOC100505912, AUP1, TPRKB, MIR4664, SNORA30, SNORA2B, HP1BP3, LSM14B, SLC52A2, LOC100506866, NIPAL1, VAMP2, LOC401320, TTC9C,
ACKR4, CSTF2T, NOLC1, PTGS2, DXO, PLEKHA2, PPM1F, MIR4745, LARS2, MIR186, SGPL1, SNORD103B, CCDC71, NHLH1, RPS21, SERPINE1, GRAMD1A, ACADM, PPM1J, DENND10P1, SNORD48, LRRC1, DOK3, IPO7, MRPL20,
MBD1, ZNF674, ERICH1, ATXN7, RHBDD2, SNCA, LAMTOR4, ANAPC1, RPL11, SNRNP200, SMG9, MIR4273, PIAS1, MIR4658, RPS3A, LOC100129917, CDCA4, UGP2, TNNI2, OR1K1, EEF1E1, ADHFE1, MIR103B1, DEPDC1B, SNORD114-26,
RPL28, MIR3145, NSG1, CATSPERT, CSNK1G2, ACAD10, ELAC2, PPIB, MDC1, MIR130B, LAG3, NR2E3, ARHGEF17, CATSPERQ, TM2D1, MMP14, UBE2V1, TUBGCP5, SNORD59A, ZRANB2, MIR15A, FAN1, MIR1281, SNORD79, IL10RB,
RPS28, PLEKHA1, PCYOX1, KRT10-AS1, ATF2, ACAD8, TMEM131L, PIAS4, PPA1, SFN, SNORD60, FPGT-TNNI3K, C15orf61, ABHD16B, MIR3153, NR2C1, ERRFI1, LOC100126784, SLC9A3-OT1, MIR3146, HIVEP3, UEVLD, ATL3, ARMS2, DENND10,
GCNA, HS6ST3, SNORD104, NR1H3, SH3BGRL3, ZW10, LOC729513, SNORD30, SCARNA5, SHPRH, MIR3125, LOC284801, ADSS2, EXOSC6, MIR1185-2, ZNF593, MARS1, LASP1, TUBB4B, ARHGEF10, SNORA69, LOC286367, YIPF6, GET4, NUDCD3,
SNORA79, TMEM183A, NEK6, SPTAN1, TUT1, EEF1AKMT3, ZYX, PPA2, NDUFAF5, MIR1205, ATL1, CHPF2, SLC7A6OS, SNORA25, ARHGDIG, NAA38, IFFO1, SLC3A2, INHBA, RPL7A, CDK10, PSMB6, MIR1296, ABCA7, LOC100302401,
RPL21, RPL13P5, TBC1D10A, MIR485, MIR30E, MIR937, C9orf43, APMAP, TIPARP, RPS27, SP4, SELPLG, SOAT2, SNORD114-28, SLC16A3, HYCC1, ZNF137P, GP6, RECQL4, P4HB, PRMT5, TMEM167B, MIR4741, DMAC2, MIR3128,
SNORA38, SNORA7B, SNHG9, KIAA0930, SPHAR, RANBP10, HIGD2A, KYAT1, MIR3064, USP21, LOC100507246, SOCS3, PNKD, FAM120A, VAPA, SNORD1B, FXN, DCTPP1, ODAD3, AP3M2, MIR503, ACAT1, TTC41P, SIDT2, RPLP1,
ARHGDIA, SNORA3B, AKR7A2P1, HIGD1A, DEPP1, KLHL5, SNORD18A, SNORD57, NAPRT, ADCY6, MAVS, JMJD8, CFAP126, TYW3, SPATA17, CDC26, ENTREP3, ATXN7L3, ATIC, SNORA36A, AP3M1, ICE1, WDR97, ZFP91, BRICD5,
TRMT10C, C22orf39, CCT6A, MIR3197, SYNE3, HES2, TKFC, MIR2467, TFPT, IFITM10, NKTR, SNORA53, EFL1, PPP1R3F, ZFP36, IPO9, TFB1M, ZNF205-AS1, BCAS2, RXFP4, WRNIP1, MMS19, LOC100507346, CLSTN1, KYAT3,
MIR1914, ADM5, GADD45B, MIR2116, SNORA51, CDAN1, NR2C2AP, LARP6, NIT2, TM2D2, ZFP91-CNTF, RNASEH1-DT, C4orf36, AAMP, PDAP1, ATP5MF, MIR3619, SNORD58C, GRINA, UNC45A, WDR45B, TMEM184C, PLOD3, CSNK1A1, NUDT22,
SLC25A34, BAK1, TWF1, SNORD4B, PAPOLA, NRBP1, MRPL18, LOC644961, MIR4754, LOC100129550, MIR567, ADAR, SNORD91B, HPS5, LARP7, SNORA11, SNORD51, CSNK1G1, SNORA5A, POLR1H, FTH1, SPATA21, CAMK2G, SLMAP, SNORA29,
CD24, ATG7, SYCE1L, HAUS3, PARN, DND1, SNORA48, LOC285965, SLC25A45, MGAT2, SMG8, CCDC142, PSMB5, MIR4292, AMY2B, SNORD20, MIR451B, SUMF2, RPL6, EMP3, MIR200C, SNORD22, CAVIN3, RETREG2, MIR614,
SNORD50B, EIF6, SNORA61, HS6ST1, SGSM3, SNORA5B, ARMCX5, LOC100133315, WWP1, FECH, QARS, SDF2L1, MAU2, UTP14C, MZT2A, MIR26A2, SETDB1, MIR553, SNX16, UBA1, SNORD56, TARBP2, PPWD1, MIB1, DCAF13,
CAAP1, TARDBP, VAV2, MIRLET7B, SNHG32, MGC16142, UTP14A, HSH2D, STING1, ATXN1, XRCC3, SNORD16, FTO, XPA, DBIL5P2, IQCK, MIRLET7D, COPS6, FTL, RBP5, RTEL1-TNFRSF6B, TGFBRAP1, CXCL2, SNORD42A, MIR668,
CHMP2A, MIR4732, ENDOV, ZMIZ2, LOC642852, ANAPC7, PLPP5, MIR3648-1, RABEPK, IMPDH1, KLHL42, ARHGEF40, TOMM20L, LOC439990, SF3B4, ZNF768, STRIP1, BTBD1, SFXN1, PCBP1, MED6, AURKAIP1, SESN2, RRAS, SNORA40,
MIR4262, CCDC51, SFXN4, RNU4ATAC, LNX2, MIR4748, BTAF1, MIR1229, MBTPS1, CTNNAL1, SNORD29, SNORA77, SNORD50A, MIR210HG, STAMBP, HEXIM1, SNORD99, HIGD1B, NECTIN4, SNORA71E, AP2A2, PPM1G, MCM5, SLC25A13, SNORA52,
ANP32A, ZNF283, PKM, ZNF224, PRMT2, KIF9-AS1, AAR2, AP3D1, FN1, C10orf95, SULF2, MIR1227, VASP, NXF1, TARS2, ABHD11, AGAP11, MIER3, MIR647, SNORA74B, MIR205, TRMT5, TUBGCP2, FTX, UBA6-DT,
NUDT15, PMS2CL, MFSD8, HMG20A, SNORA22, DNAJB14, TYRO3P, KLHDC9, EXOSC8, NR2F2, PAQR7, GPALPP1, FLJ21408, CFL2, CENPB, ADH5, RPLP2, LOC100506994, ASMTL-AS1, CACUL1, BBOF1, ID1, GLUD1, DVL2, ATF4,
CCL20, CSNK1G3, SASS6, ZNF860, PAAF1, NDUFA7, PIP5K1A, PCED1A, SNORA37, DENND4B, RPL29, NDUFS1, SLC13A3, HIP1R, SMG5, RTL8A, NECTIN1, MIR4296, MIS18BP1, LOC645212, TINAGL1, LOC253039, BBIP1, CFAP20, FNDC4,
LOC100144603, MIR103A1, POP7, TMEM88, PPM1K, ACAD11, LOC100379224, PTPRN2, MIR374A, PROSER2, PBLD, RBBP8, MIR101-2, MIR3162, TULP3, NFYA, EBLN2, MIR4642, SECISBP2, SNORD83B, CCDC137, RPL4, CDK2, ADCK5, RUSC1,
NEMF, TCEAL9, CRYZ, RTL6, MYL12A, TMEM170A, GIGYF1, MDM2, ZBED2, SMG7, MIR3940, SNORA56, SNORA58, MIR27A, SNORD36A, ZSCAN12P1, SAC3D1, COPS5, GLOD4, LNP1, TAS2R19, MRE11, NBPF10, SNORA10, SNORD27
